DGIdb Drug Targets 2026
Organism: Homo sapiens
Source: Harmonizome
Sets of proteins targeted by drugs by data aggregation

MAKALUVAMINE E: TOP2A
CLOPIDOGREL HYDROCHLORIDE: P2RY12
PROCHLORPERAZINE MALEATE: DRD2
CFTRINH-172: CFTR
ISOAMYL-AGOMELATINE: MTNR1B
BENZO[E]PYRENE: TNF, HSD17B10, NFE2L2
  An ortho- and peri-fused polycyclic arene consisting of five fused benzene rings. It is listed as a Group 3 carcinogen by the IARC. (Chemical Entities of Biological Interest Ontology, CHEBI_34567)
T532: CHRM1
NITROUS OXIDE: MTHFR
PHA-709829: CHRNA7
COMPOUND 39 [PMID: 31742400]: CCR2, CCR5
GALP(1-32) (HUMAN): GALR1, GALR2
DIMETHYL GAMBOGATE: USP1, MAPT, TP53, VDR, CYP3A4
OXITROPIUM BROMIDE: CHRM5
AMG-557: ICOSLG
(S)-UH 301: HTR1A, DRD1, CYP2D6
QUIPAZINE: HTR2B, HTR2C, HTR2A, CYP1A2
SUBSTANCE P: MRGPRX2, TACR2, TACR3, TACR1
SAPPANONE A 7-METHYL ETHER: CYP3A4
COMPOUND 13AC [PMID: 33256400]: JAK1, TYK2, JAK3, JAK2, FLT3
PROTECTIVE AGENT: CXCL8
TGFBETA INHIBITOR LY3200882: TGFBR1
EP 157: PTGIR
ANTI-HGF MONOCLONAL ANTIBODY TAK-701: HGF
CETYLPYRIDINIUM: SMAD3
  A pyridinium ion that has formula C21H38N. (Chemical Entities of Biological Interest Ontology, CHEBI_32914)
[125I]PYY: NPY2R
WNT-4: FZD6
[3H]LTB4: LTB4R2, LTB4R
RWJ-56423: TPSAB1
FUMARIC ACID: IFNG
  A butenedioic acid in which the C=C double bond has E geometry. It is an intermediate metabolite in the citric acid cycle. (Chemical Entities of Biological Interest Ontology, CHEBI_18012)
COMPOUND 13E [PMID: 31811124]: CYSLTR2, CYSLTR1
